Organism: Mus musculus
Source: miEAA, GO Annotations indirect mature

microRNAs (22):
mmu-miR-1298-5p, mmu-miR-149-5p, mmu-miR-15a-5p, mmu-miR-181a-5p, mmu-miR-1947-5p, mmu-miR-24-3p, mmu-miR-26a-5p, mmu-miR-3066-5p, mmu-miR-3071-5p, mmu-miR-3097-3p, mmu-miR-329-3p, mmu-miR-3473d, mmu-miR-362-3p, mmu-miR-425-5p, mmu-miR-434-3p, mmu-miR-453, mmu-miR-466g, mmu-miR-5119, mmu-miR-674-5p, mmu-miR-712-5p, mmu-miR-717, mmu-miR-7a-5p

microRNA set: protein modification process (GO:0036211)
